Organism: Homo sapiens
Source: Enrichr library GWAS Catalog 2025
Set type: genes mapped to variants associated with a trait
Resource: https://www.ebi.ac.uk/gwas

Genes (10):
CLTA SRBD1 RNF38 GLIPR2 GNE NFIL3 AUH RECK ROR2 ANTXR2

Gene list: BIPOLAR DISORDER (INFLAMMATION AND INFECTION RESPONSE INTERACTION)
